Organism: Homo sapiens
Source: Enrichr library Rummagene kinases
Set type: gene sets mined from supplementary tables of open-access papers
Resource: https://rummagene.com/

Genes (17):
EIF4B, PGF, PIK3CD, TSC1, PRKAA1, BRAF, PDPK2P, RPTOR, VEGFA, DDIT4, MAPK1, PIK3R1, MAPK3, PDPK1, ULK1, RPS6KA3, ULK2

Gene list: PMC10313934-mmc3.xlsx-KEGG MTOR SIGNALING PATHWAY-Symbol MTOR
Study: PMC10313934
